slit diaphragm
Sus scrofa, Gene Ontology annotations

A specialized cell-cell junction found between the interdigitating foot processes of the glomerular epithelium (the podocytes) in the vertebrate kidney, which is adapted for facilitating glomerular filtration.

Identifier: GO:0036057
Parent terms: is a filtration diaphragm
Aspect: cellular component
Evidence codes: IEA electronic annotation

Genes annotated directly (4):
- NPHS2 (NPHS2 stomatin family member, podocin): colocalizes with, IEA
- KIRREL2 (kirre like nephrin family adhesion molecule 2): located in, IEA
- TRPC6 (transient receptor potential cation channel subfamily C member 6): located in, IEA
- CD2AP (CD2 associated protein): is active in, IEA
